# ICD10:C68

Organism: Homo sapiens
Source: DISEASES (Jensen lab), knowledge channel; confidence from 1 to 5

Genes annotated directly (2):
- SAA2 (serum amyloid A2): confidence 4, AmyCo
- SAA1 (serum amyloid A1): confidence 4, AmyCo

Genes annotated directly: confidence 5, MedlinePlus (36):
H19, ERBB2, RB1, KDM6A, CCNE1, AMER1, TP53, DROSHA, PIK3CA, CREBBP, IGF2, HRAS, CDKN2A, SPTAN1, RAF1, ATM, CDKN1A, PTEN, DGCR8, FGFR3, MDM2, KMT2B, REST, ELF3, FAT1,
EP300, CTNNB1, WT1, KMT2C, KMT2A, STAG2, RAC1, RHOB, KMT2D, ARID1A, POU6F2
